Organism: Drosophila melanogaster
Source: Alliance of Genome Resources disease annotations
Evidence codes: IEA electronic annotation

Associated genes (1):
- SelR (Selenoprotein R): implicated via orthology, IEA based on MSRB3 (Hsa), Msrb3 (Mmu)

Disease: autosomal recessive nonsyndromic deafness 74
An autosomal recessive nonsyndromic deafness that has material basis in mutation in the MSRB3 gene on chromosome 12q14.
Identifier: DOID:0110523
Synonyms: autosomal recessive deafness 74; AUTOSOMAL RECESSIVE NONSYNDROMIC HEARING LOSS 74; DFNB74; MSRB3-RELATED CONDITION
Parent terms: is a autosomal recessive nonsyndromic deafness
